Organism: Schizosaccharomyces pombe
Source: Gene Ontology annotations
Aspect: molecular function
Evidence codes: IBA biological aspect of ancestor; IEA electronic annotation

Genes annotated directly (1):
- pmm1: enables, IEA; IBA

GO term: phosphomannomutase activity
Catalysis of the reaction: alpha-D-mannose 1-phosphate = D-mannose 6-phosphate.
Identifier: GO:0004615
Parent terms: is a intramolecular phosphotransferase activity
